Set: negative regulation of protein metabolic process
Species: Homo sapiens
Database: Harmonizome dataset GO Biological Process Annotations 2015
Description: Any process that stops, prevents, or reduces the frequency, rate or extent of chemical reactions and pathways involving a protein. (Gene Ontology, GO_0051248)
Link: http://amigo.geneontology.org/amigo/term/GO:0051248
Set type: biological process

Genes (815):
NANOS2, SIRT1, SERPINB3, ZNF540, CELF1, CD44, TEX14, USP4, CDKN1A, RGS4, ZFP36, PRKAR2A, BUB3, KDM3A, PSMB3, SF3B3, DUSP2, IMPACT, MAS1, ENG, FABP4, BIRC3, NAIP, CRY1, MAP2K5,
SPINK6, LRRK2, SERPINB13, SPINK13, PRG4, PPP1R15A, ABL1, ELANE, FXR1, EIF4E2, PLAT, SERPINA7, ERRFI1, MT3, CDKN1B, UBE2D1, PSMA6, ANAPC2, TFPI2, SPRY2, NANOS1, ASB1, XDH, PRKCA, GSTP1,
P3H1, WFDC2, FURIN, PAIP2B, TWIST1, SVBP, MTF2, ATP2B4, ITIH5, PPP1R1A, TRIM27, DUSP22, PSMD4, SIN3A, SERPINF1, SPP2, CDK5RAP1, APOM, RARA, UBB, PSMB7, MRTFA, RNF139, VEGFA, RAB23,
SERPINA1, SPINK14, SPI1, MAD2L2, LRRK1, SERPINA4, SOCS7, JARID2, GPS2, PRDX3, COL28A1, VIL1, SLIT2, ANXA2, GREM1, ARRB1, EIF2B4, AZIN1, LYN, MALSU1, SERPINF2, CTDSPL, FZR1, ITIH3, CST2,
TGFB1, PSMD6, SNX6, SMYD3, ABCA7, SENP2, PAIP2, THBS1, APCS, WFDC10B, CCNB1, GLMN, FMN2, GNAQ, EIF2AK4, TIA1, DNAJB6, CAMK2N1, RPS27A, CD55, COL6A3, CST5, FHIT, PPM1F, PPM1E,
GRIN2A, DDX3X, DUSP6, WFDC3, PSMD2, IFI6, WFIKKN2, SERPINB11, PLPP3, PURA, HBEGF, KAT2B, FBXO43, PSMD5, AGO3, SERPINA6, BDKRB2, GADD45B, SPRED3, RENBP, RGS14, SPRY1, CDKN2B, CDKN2A, CELF4,
CARD18, NPM1, AMBP, TAF7, RIC1, IFI16, PSMB1, INS, PTPN3, CASP3, PARD3, PRKDC, SMAD6, DUSP3, APBB1, KLHL22, XIAP, MVP, CNKSR3, TINF2, PPP1R1B, CTNNB1, MDM2, DEDD, TIMP4,
PCID2, ZNF207, NXN, PLAUR, CSNK2A2, SERPINC1, TTK, SORL1, ANAPC5, GAS1, CRYAB, CST1, DUSP4, N4BP1, BIRC7, EIF4EBP2, PSMA5, CPEB1, PSMA1, CLU, ANAPC4, CPAMD8, GCLC, AZIN2, BRCA1,
ITIH2, APC, TRIM21, SOCS1, TAF9, PSMC1, PRKCD, TNFSF14, STK38, DUSP26, PDCD4, SMAD4, SERPINE3, AATF, ANOS1, GPI, ATG5, INPP5K, CRB2, INHBB, THY1, PRKN, HIPK3, FKBP1A, ATG7,
WNT9A, PSMG2, PPP2R1A, TIMP2, NLRP12, ZBED3, PSMB9, TRIB1, IREB2, PTPN2, ZFYVE28, WFDC10A, EIF2B5, RNF34, SFRP2, CENPF, SERPINB4, CDC26, SPINT1, PSEN2, PRKAR2B, INTS1, PELI3, IGF1R, SERPINB6,
EGFR, PSMD1, RPS6KA1, CST7, ISG15, AXIN1, CRIM1, DDIT4, TNRC6A, CDC23, PSMC6, DMD, SUPT6H, ITIH6, BAK1, CIB1, JUN, SUFU, VTN, LAMTOR5, PSMC4, CEBPA, PTEN, MLXIPL, PARK7,
TRIAP1, IL1B, YWHAB, NOG, UCHL1, UBASH3B, ZFPM1, INCA1, YWHAG, CSTB, DUSP18, CPEB2, DUSP9, CARD16, SPINK8, PKIB, NF2, PAPLN, LATS1, PON1, ZGPAT, SERPINB8, SERPINA5, BDKRB1, PAX5,
WEE2, CST4, CDC27, CD59, SMAD7, SPINT3, CAST, IRF3, PDE4D, WFDC1, TMEM59, SFRP1, AHSG, HYAL2, GSK3B, TFPI, TIMP1, GPD1L, AIDA, PBLD, CSNK2A1, SPRED1, ARRB2, PRKAG2, PTPRJ,
FLNA, PSMD12, UBE2E1, PRKRIP1, YBX2, BTG2, APOE, ADIPOQ, WFDC12, PSMA3, OPHN1, BANK1, TNRC6C, CAPRIN1, PAX6, BCL2L12, ST13, PTPA, PKIG, KIRREL1, EIF2AK2, CAMK2N2, CTDSP2, NUP62, PYDC1,
TRIM40, HEXIM1, IRAK3, PSMB10, CEP43, DNAJC1, WFDC13, SERPINA11, CHAC1, RECK, DKK1, TRIB3, MICAL1, RGP1, PSMD10, CAPN3, NR1H2, PSME2, PSMC2, UFL1, TLK2, EIF4A3, WAC, SPINK5, LAG3,
DUS2, AKT1, BST2, RFFL, ANGPT1, PARP10, ANAPC10, DUSP14, NF1, MIF, SIRT2, SOCS5, GAPDH, IL24, MBIP, LAX1, MYOCD, SFTPD, C4BPA, PPP1R16B, PSMF1, UCHL5, SAMSN1, PBK, IGF2BP2,
PSMD11, RGS3, FABP1, NCK1, USP47, PRKCZ, TSC1, PSMB8, GRB7, UBE2C, GMFB, SERPINA3, ITGB3, SERPINA12, ACER2, GTPBP4, WNT1, ANAPC1, PRNP, HSP90AB1, TRIB2, CISH, PTPN1, SPOCK3, ITIH4,
USP14, SERPINA9, GRIN2C, TRIP12, FBXO7, SERPINA10, USP44, GAS6, BIRC6, NGF, SFRP5, INHA, EPHA1, SERPINE2, RABGEF1, KDM5A, G6PD, SPINT2, SH3RF1, FOXP3, SPINK4, PRDX5, RGS2, SYNCRIP, SPOCK1,
CDKN2D, OPRPN, KLF15, PSMD8, DVL1, IGF2BP1, MECP2, EDNRB, UCN, RPS6KA3, POR, PSMD7, DNAJC3, NIBAN1, EIF2AK1, SPINK2, GADD45G, SEMA4D, OGA, C4BPB, NFKB1, RBM4, SOCS2, SFN, AGO2,
ANAPC7, A2M, PSEN1, PSMC5, PTPN6, SVIP, MAD1L1, BACE2, CDKN2C, SNTA1, CRIPAK, CD109, BCOR, TOB1, GHRL, ATRAID, CTDSP1, PER2, HHEX, CD276, PSME1, PSMD3, RAG1, COL4A3, CAV1,
DHCR24, SET, RACK1, BIRC2, NRG1, SERPINB12, DUSP19, ZNF675, GHSR, DNAJC10, PHF1, ITGB1BP1, EDN1, PRKAR1A, PSMB5, PDPK1, DUSP7, SMAD3, CHORDC1, CDK5RAP3, PPP2CA, SPRY4, APP, BAG5, AQP1,
DAPK3, EIF4EBP1, CNOT1, NCK2, MMP9, TRIM39, PI15, F2, EIF4EBP3, SNX25, SNX3, RB1, GMFG, INSM1, RNF128, LIMK1, ENPP1, NTF3, ILF3, CBLC, PKIA, DAB2IP, FXR2, DUSP8, TESC,
FMR1, CSTL1, GFRA2, BAX, DUSP10, PML, TIMP3, CD300A, DBNDD2, BIRC8, PRR5L, IGFBP3, SERPINB1, SERPINB9, ATM, GADD45A, CPEB3, CSTA, WNK1, RELA, LXN, PRKCG, PYCARD, WFDC8, SERPIND1,
GBA1, PSMC3, RPL13A, CST8, FYN, SHH, UBE2B, SOCS3, PEBP1, BIRC5, PRG3, PDCD5, SRP9, RAF1, TFAP2B, SOCS4, HMSD, ITGAV, GPS1, UBA52, GIPC1, HRG, FNIP1, SPRED2, OTUB1,
INPP5J, IFT54, SRC, TFAP4, DUSP1, CIRBP, TNFAIP8, MEN1, PSMB2, R3HDML, SNCA, PPP1R1C, SSPOP, FOXJ1, CDK5, EIF2B3, GLG1, PDCL3, CLN3, PTTG1, IBTK, CTBP1, IGFBP5, NELL1, AGO4,
ILK, FBXO5, EIF2B1, HMG20B, SMPD1, HERPUD1, PSME3, PID1, BUB1, FLOT2, LRP6, SERPINI1, PAX2, PI3, PRMT3, SERPINE1, BAG6, TNFAIP3, NR2F2, USP17L2, SENP1, PPEF2, AGO1, MYCBP2, CRTAP,
BMP7, GIGYF2, ANG, PSMD14, SERPINB2, BANP, LILRB1, NLE1, SERPINI2, CAPRIN2, IL2, SAMD4A, UBC, EIF2AK3, WFDC5, SPINK7, MYADM, STIL, CALR, PTK6, TARDBP, APOD, SIAH2, DEPTOR, NANOS3,
PSMB6, IDE, AGT, HFE, BCL3, COL7A1, IL6, TSC2, CST6, PATL2, HHATL, FETUB, UMODL1, LATS2, SLPI, LRP5, SERPING1, PAK2, SERPINB7, SERPINB10, ANAPC11, PMEPA1, PROS1, PTX3, DNAJA1,
KLF4, ENC1, WWTR1, GPX1, CARD17P, PAQR3, DUSP5, MACROH2A1, CST3, SNX12, SPINT4, CDKN1C, C5, SPOPL, JAK3, SPINK9, SPINK1, CST9L, MDM4, PSMA2, SOCS6, MAPK8IP1, UBR5, CDC16, BMP4,
BUB1B, IGBP1, KIRREL2, PSMD13, SOX4, APLP2, TARBP2, VPS28, SRCIN1, DUSP21, EIF3E, ATG14, DUSP16, INHBA, STRAP, NLRC4, SH3BP5, CAV3, NTRK3, PI16, PRKAR1B, GPC3, OGT, HMGCR, KNG1,
SIGIRR, AKT1S1, PCSK1N, PSMB4, MLLT1, EPRS1, TAOK3, ADARB1, LDLRAD4, HSPB1, SERPINH1, IL10, HAP1, UBXN1, DNMT1, ECM1, CLN8, OLFM1, PSMA7, AVP, DMTN, PLK1, CD27, YWHAE, CCAR2,
CD46, SKI, LCN1, HGF, CR1, TP73, PICALM, ITIH1, WFIKKN1, NOC2L, TRIM71, CST11, PSMA4, ITM2B, CHP1, GABARAPL2, CACTIN, CDC20, HEXIM2, DAPK1, SERPINB5, IGF2BP3, HDAC6, CPB2, KDM1A,
TPR, DPEP1, AGAP2, PSMD9, PDCL, C3, DNMT3B, NOS2, ADAR, PTPRC, LEF1, CST9, MAD2L1, RASD2, NOL3
